Organism: Homo sapiens
Source: DSigDB
Evidence: text mining of abstracts

Genes named with it (9):
- CD4 (CD4 molecule): PMID 24167934, 24968686, 23921616, 20554983, 22994586, 22918156
- IL6 (interleukin 6): PMID 20647907, 20588104, 20588104, 23985706, 23985706, 21294867
- CDT1 (chromatin licensing and DNA replication factor 1): PMID 22838065, 21866921, 21866921, 23836171, 23836171
- ITGB2 (integrin subunit beta 2): PMID 22954798, 20453628, 24275118, 24275118, 24275118
- INS (insulin): PMID 23924588, 23204921, 22378157, 23512513, 24956250, 24533711
- SRY (sex determining region Y): PMID 24507237, 22954798, 22479327, 22849516, 23362296
- CD8A (CD8 subunit alpha): PMID 23541086, 24751900, 22515676, 22722860, 20167991, 24571427
- ICAM1 (intercellular adhesion molecule 1): PMID 23908487, 20453628, 21294867, 22155915, 22301072, 24275118
- PRDX2 (peroxiredoxin 2): PMID 20692861, 20554495, 24378944, 23740608, 22479327, 22849516

Compound: abacavir
